Gene list: BRWD1
Species: Homo sapiens
Database: Harmonizome dataset Pathway Commons Protein-Protein Interactions
Description: bromodomain and WD repeat domain containing 1. This gene encodes a member of the WD repeat protein family. WD repeats are minimally conserved regions of approximately 40 amino acids typically bracketed by gly-his and trp-asp (GH-WD) residues which may facilitate formation of heterotrimeric or multiprotein complexes. Members of this family are involved in a variety of cellular processes including cell cycle progression, signal transduction, apoptosis, and gene regulation. This protein contains 2 bromodomains and multiple WD repeats. This gene is located within the Down syndrome region-2 on chromosome 21. Alternative splicing of this gene generates multiple transcript variants encoding distinct isoforms. In mouse, this gene encodes a nuclear protein that has a polyglutamine-containing region that functions as a transcriptional activation domain which may regulate chromatin remodelling and associates with a component of the SWI/SNF chromatin remodelling complex.[provided by RefSeq, Jun 2011] (NCBI Entrez Gene Database, 54014)
Link: http://www.ncbi.nlm.nih.gov/gene/54014
Set type: interacting protein
Association: protein-protein associations from low-throughput or high-throughput protein-protein interaction data
Measurement: association by data aggregation

Genes (393):
KIAA0319, DDX51, ELP4, SNRPF, USP10, SCML2, PDHA2, ACACA, CEP170, PTBP1, IL16, BUB1, UQCRFS1, H2BC14, MIB1, H1-1, ULK2, WDFY3, SNRPD2, NUP98, NFIL3, TRAP1, MED12L, KIF12, MAGEB10,
FAF2, GSK3B, MAX, LIMS1, NPTX2, DCAF12L2, UBC, FN1, LTV1, POLG, PRG4, PDLIM4, ZNF33A, LRP1B, TUFM, CTR9, KHDRBS1, TRPM1, ATP5F1C, RIMS2, MRTFA, ZC3H18, CSF1, RFX7, TRRAP,
MUC5AC, CBFB, NOA1, ABRA, GPR158, LBX2, TDG, DUSP15, CNOT11, TMEM131L, RRM1, SKP1, PCBP2, ZFHX3, SUMO2, ITGAL, PGD, FAM117B, ABCA1, CDV3, NUCLEOLIN, H1-2, FZR1, CHAF1B, MAST4,
HSD17B4, PPIP5K2, DYNLRB1, SUCLG1, KLHL22, SUCLG2, SNX19, MOV10, KNL1, RAG1, TPH1, PHC2, DIRAS2, OBSCN, WDR11, ABCB1, HCFC2, ETV3, UBTF, UBR4, JUN, DNAJB12, RAD50, PSMD2, SBNO2,
DHX58, TEX2, PHF6, SIPA1L3, ARFGAP1, AHDC1, FASTKD1, BIRC2, RBFOX2, PITX2, MYO18A, MCM4, ZMYM4, CHAF1A, USP36, SMARCA5, PRRC2A, ST6GALNAC6, IGF2BP3, RAB11FIP5, NPR1, MATN4, DIP2B, EHHADH, NAIP,
BPTF, NPC1L1, KBTBD7, ZBTB18, MCTP2, RBM10, NOMO2, RBFA, PLEKHH1, ERCC6L2, UBR1, UBA1, XKRX, MAP3K5, PFDN2, SACS, TUBB3, SDF4, SPATA31H1, PREX2, PML, ILF2, H2BC3, LUZP1, SDHA,
TNR, ADAMTS20, CFL1, TBL2, MUC3A, RPP30, OTUD4, DACT1, YAF2, FLNA, KLHL12, MRGBP, ARID4B, ELOC, KMT2A, FRMD6, CALD1, FOSL2, H4C6, DENND6B, SERPINH1, DNMT1, AJAP1, GFPT1, MIDEAS,
FERMT3, RUNX2, KRI1, AHNAK, TOPAZ1, SMARCA4, BICRA, CAVIN3, ARID5B, PRKAR1B, KARS1, NAV3, RNF2, WIPF1, HIRA, H3-3A, PSMC1, UBR5, PPP2R3B, TOPORS, TNS2, ATP5PO, CKAP4, PPA2, IGF2BP2,
CDC42EP1, CUL4B, PALD1, CSMD2, SMYD4, MRPL14, APP, CNTN5, HSPB1, FOXC2, ESF1, ZZEF1, H3-4, RPL26L1, EP400, H1-10, CROCC, SMTN, RPRD2, LCN12, CEP350, ABCA9, RPS21, GNL3, UBE2O,
RBM39, ZNF703, VHL, DNAH8, ELOB, AMFR, TAF2, NRDC, POLR3A, SHE, TRAK1, KLHDC2, MAP3K7, SSB, ILF3, PRR11, RING1, ANLN, SLC25A10, CFAP91, PPP1R3A, H2AC4, CUL2, RPS16, TXN,
LGALS7B, ZC3H7B, DYNC1LI1, MAP1A, PLOD2, ERBIN, BAHCC1, PSMA3, AIFM2, SYNE1, C4A, AHNAK2, MAP7D1, ZNF586, ACACB, ACTC1, DENND3, NUMA1, AGK, UBXN7, CUL4A, PJA2, CYP2U1, ZNF541, BRWD3,
LGALS1, CALCOCO2, ALYREF, RTL9, IMMT, SHANK2, CBX6, SMC6, PADI2, MYO1D, COPS5, QPCTL, RUNX1, ARG1, AGPAT1, EXOSC1, CDC26, HK1, BRD10, SAMD9L, CACNA1G, AP4B1, IL1B, NCOR1, KLHL13,
ZNF106, CALM1, TRABD2A, DDB1, H2AZ1, H1-4, CLEC11A, MFHAS1, GEMIN5, RALGAPA1, MAGI1, SQOR, CPSF2, ZBTB40, RPS2, MCF2L2, MTRF1, UBA52, CCM2L, YBX1, SEC11C, CEP55, ZNF33B, ATM, DDX24,
MYC, PLA2G4A, PABPC1, FRMPD4, KIF20B, ADNP, ETV6, POP4, KALRN, OPHN1, ERP44, RBX1, RRP1B, KANK2, DPM1, GTF3C4, SETX, CTBP1, RAD17, ZNF740, NCOR2, LOX, RPS27L, HOXB5, HNRNPC,
TUBB6, FANCM, EPC1, UBR2, CLSTN1, CYBA, CDK5RAP2, IGF2BP1, XYLT1, HADHB, PKM, CENPV, USP48, INSM1, PDS5B, CUL1, TNFRSF18, WDR26, ALPK3, TMPRSS11A, GABRR1, FZD10, TNPO1, PHF20, TPP1,
KLF10, SH3RF1, CEP135, CNOT4, DCAF1, KCNG3, KLHDC3, ELFN1, HOXA10, TENM2, CUL3, LAS1L, MAP3K1, TUBA4A, ZNF354B, ATP6V1D, DDX47, SGO2
